Organism: Homo sapiens
Source: miEAA, NPInter mature

microRNAs (19):
hsa-miR-4283, hsa-miR-1827, hsa-miR-184, hsa-miR-185-3p, hsa-miR-4322, hsa-miR-338-3p, hsa-miR-423-3p, hsa-miR-1321, hsa-miR-4265, hsa-miR-762, hsa-miR-182-3p, hsa-miR-4253, hsa-miR-96-3p, hsa-miR-4296, hsa-miR-1271-5p, hsa-miR-149-3p, hsa-miR-3184-5p, hsa-miR-3179, hsa-miR-7-2-3p

microRNA set: SLC6A9
